Gene list: TG(18:0/18:3(9Z,12Z,15Z)/14:1(9Z))
Species: Homo sapiens
Database: Harmonizome dataset HMDB Metabolites of Enzymes
Link: http://www.hmdb.ca/metabolites/HMDB45293
Set type: metabolite
Association: protein-metabolite associations by manual literature curation
Measurement: association by literature curation

Genes (34):
- SLC27A1 (solute carrier family 27 member 1)
- PNLIP (pancreatic lipase)
- PNLIPRP1 (pancreatic lipase related protein 1)
- CETP (cholesteryl ester transfer protein)
- PNPLA3 (patatin like domain 3, 1-acylglycerol-3-phosphate O-acyltransferase)
- P4HB (prolyl 4-hydroxylase subunit beta)
- APOA5 (apolipoprotein A5)
- PNPLA4 (patatin like domain 4, phospholipase and triacylglycerol lipase)
- CEL (carboxyl ester lipase)
- LIPC (lipase C, hepatic type)
- CD36 (CD36 molecule (CD36 blood group))
- MOGAT2 (monoacylglycerol O-acyltransferase 2)
- LIPF (lipase F, gastric type)
- APOA4 (apolipoprotein A4)
- CPT2 (carnitine palmitoyltransferase 2)
- PLB1 (phospholipase B1)
- MGLL (monoglyceride lipase)
- LIPG (lipase G, endothelial type)
- LIPE (lipase E, hormone sensitive type)
- DGAT2 (diacylglycerol O-acyltransferase 2)
- MOGAT1 (monoacylglycerol O-acyltransferase 1)
- MOGAT3 (monoacylglycerol O-acyltransferase 3)
- MTTP (microsomal triglyceride transfer protein)
- APOC3 (apolipoprotein C3)
- PNLIPRP2 (pancreatic lipase related protein 2 (gene/pseudogene))
- APOE (apolipoprotein E)
- APOB (apolipoprotein B)
- DGAT1 (diacylglycerol O-acyltransferase 1)
- CPT1A (carnitine palmitoyltransferase 1A)
- LIPA (lipase A, lysosomal acid type)
- LPL (lipoprotein lipase)
- APOA1 (apolipoprotein A1)
- CES1 (carboxylesterase 1)
- CPT1B (carnitine palmitoyltransferase 1B)
